Set: ZHX2 human tf ARCHS4 coexpression
Species: Homo sapiens
Database: Enrichr library ARCHS4 TFs Coexp
Set type: genes whose expression correlates most with the named gene across public RNA-seq samples
Resource: http://amp.pharm.mssm.edu/archs4

Genes (299):
ABCD1, AC007899.3, AC093162.5, ACIN1, ACOD1, ADAR, ADD1, ADORA2A, AGT, AKAP13, AKNA, ALOX5, ANKRD13A, APBB1IP, ARAP1, ARHGAP30, ARHGAP45, ARHGEF1, ARHGEF18, ARRDC2, ATP11A, ATP2A3, ATXN1L, BAZ2A, BCL2,
BCL3, BCL6, BCL9L, BLK, BMF, BTG2, CACNA2D2, CALCOCO1, CARD11, CARMIL2, CCDC69, CCDC88C, CCL20, CD19, CD22, CD37, CD4, CD40, CD7, CD79A, CD79B, CDKN1B, CEBPB, CH507-9B2.1, CHMP4B,
CHST15, CLASRP, CLEC2D, CLPTM1, CREBBP, CRTC2, CSK, CTB-133G6.1, CTD-2207O23.3, CTDSP1, CTDSP2, CXCR5, CYLD, CYTH1, CYTH4, DENND1A, DENND1C, DENND4B, DTX2, DXO, EEIG1, EFCAB14, EHBP1L1, EHD1, ETS1,
FAM107B, FAM236A, FAM53B, FBRS, FCGR2B, FCHSD2, FCMR, FCRL1, FCRL3, FCRLA, FGD3, FMNL1, FOXO4, GAB2, GAK, GBP2, GGA2, GMIP, GPR132, GRAMD1A, GRAP, GRB2, GRINA, GRK2, HCLS1,
HIVEP2, HLA-A, HLA-B, HLA-DOB, HLA-E, HVCN1, ICAM1, IGHD, IGHM, IGHV3-41, IGHV3-62, IGHV3-7, IKZF1, IL10RA, IL16, IL27, IL4R, IRAK2, IRF2, ISG20, ISY1-RAB43, ITPKB, ITSN2, JADE2, KCNQ1,
KDM2A, KDM6B, KDM7A, KHNYN, KIAA0040, KLF13, KLF2, KLF9, KMT2D, LAPTM5, LCP2, LENG8, LILRB1, LILRB2, LITAF, LRCH4, LRP10, LY75-CD302, LY9, LYN, MAP3K1, MAP3K14, MAPKAPK2, MARF1, MED12,
MEF2D, MLLT6, MOB3A, MPEG1, MYO18A, MYO9B, N4BP1, NCF1C, NDST2, NFATC1, NFKB1, NFKB2, NINJ1, NLRC5, NOL8, NOP9, NUB1, OAS2, OGFR, OR7E37P, OR7E55P, OTUD4, P2RY10, PACS1, PARP10,
PARP12, PAX5, PBX2, PBXIP1, PFKFB3, PIK3AP1, PIK3CD, PIK3R5, PIM3, PLEKHA2, PLEKHM2, POLR2KP1, PPM1M, PPP1R18, PPP1R9B, PPTC7, PREX1, PRSS30P, PSD4, PTPN6, PTPRJ, RAB43, RAPGEF1, RASSF3, RASSF5,
RBL2, RBM38, RCSD1, RELA, RELB, RIN3, RIPK1, RIPOR2, RNF144B, RNF19A, RNF19B, RNF44, RNPEPL1, RP11-274B21.1, RP11-2C24.9, RP11-396M11.1, RP11-564A8.8, RP3-522P13.2, RPL29P7, RPL31P59, RPL7P46, RPS15AP16, RUBCNL, RUNX3, SBNO2,
SEMA4D, SEPTIN9, SETD1B, SF1, SIK3, SLAMF1, SLAMF7, SLC41A1, SLC49A4, SLC9A8, SMAP2, SNRNP70, SOCS3, SOD2, SP140, SPOCK2, SRC, SRCAP, SRRM2, SSH2, STARD5, STAT6, STIM1, STK40, SUN2,
SUSD3, SUSD6, SYVN1, TAGAP, TAP1, TAP2, TCL1A, TEP1, TFEB, TGFBR2, TICAM1, TMCO4, TMEM63A, TNFAIP2, TNFAIP8, TNFRSF14, TNFRSF1B, TNIP1, TNK2, TPCN1, TRAF1, TRANK1, TRAPPC10, TRBV19, TRIM25,
TRMT1, TRPM2, TSC22D4, TYK2, UBALD2, UBTF, USF2, USP12, VPREB3, WAS, WDR81, WDTC1, WIPF1, WWP1, WWP2, ZBTB4, ZC3H12A, ZFP36L1, ZMIZ2, ZNF316, ZNF319, ZNF592, ZNF710, ZNF865
